# SCF ubiquitin ligase complex

Organism: Sus scrofa
Source: Gene Ontology annotations
Aspect: cellular component
Evidence codes: IBA biological aspect of ancestor; IEA electronic annotation

A ubiquitin ligase complex in which a cullin from the Cul1 subfamily and a RING domain protein form the catalytic core; substrate specificity is conferred by a Skp1 adaptor and an F-box protein. SCF complexes are involved in targeting proteins for degradation by the proteasome. The best characterized complexes are those from yeast and mammals (with core subunits named Cdc53/Cul1, Rbx1/Hrt1/Roc1).

Genes annotated directly (2):
- ARIH1 (ariadne RBR E3 ubiquitin protein ligase 1): colocalizes with, IEA
- TRIM21 (tripartite motif containing 21): colocalizes with, IEA

Genes annotated directly: part of, IBA (28):
- FBXL22 (F-box and leucine rich repeat protein 22)
- CUL5 (cullin 5)
- FBXL18 (F-box and leucine rich repeat protein 18)
- AMN1 (antagonist of mitotic exit network 1 homolog)
- SPSB3 (splA/ryanodine receptor domain and SOCS box containing 3)
- FBXO42 (F-box protein 42)
- A0A287AB25
- SPSB4 (splA/ryanodine receptor domain and SOCS box containing 4)
- TMEM183A (transmembrane protein 183A)
- FBXO44 (F-box protein 44)
- FBXO39 (F-box protein 39)
- FBXL13 (F-box and leucine rich repeat protein 13)
- FBXL16 (F-box and leucine rich repeat protein 16)
- FBXW4 (F-box and WD repeat domain containing 4)
- CKS1B (CDC28 protein kinase regulatory subunit 1B)
- A0A8W4FNH2
- SPSB2 (splA/ryanodine receptor domain and SOCS box containing 2)
- A0A286ZW56
- FBXO15 (F-box protein 15)
- FBXO45 (F-box protein 45)
- FBXL8 (F-box and leucine rich repeat protein 8)
- FBXO22 (F-box protein 22)
- F1RI37
- A0A286ZHX0
- FBXO17 (F-box protein 17)
- NCCRP1 (NCCRP1, F-box associated domain containing)
- CKS2 (CDC28 protein kinase regulatory subunit 2)
- CUL2 (cullin 2)

Genes annotated directly: part of, IEA (12):
- CCNF (cyclin F)
- CUL1 (cullin 1)
- FBH1 (F-box DNA helicase 1)
- FBXL6 (F-box and leucine rich repeat protein 6)
- FBXO11 (F-box protein 11)
- FBXO46 (F-box protein 46)
- FBXW5 (F-box and WD repeat domain containing 5)
- FBXW7 (F-box and WD repeat domain containing 7)
- FBXW8 (F-box and WD repeat domain containing 8)
- RBX1 (ring-box 1)
- SKP1 (S-phase kinase associated protein 1)
- USP47 (ubiquitin specific peptidase 47)

Genes annotated directly: part of, IBA; IEA (16):
- CACYBP (calcyclin binding protein)
- BTRC (beta-transducin repeat containing E3 ubiquitin protein ligase)
- FBXO31 (F-box protein 31)
- FBXL5 (F-box and leucine rich repeat protein 5)
- FBXO48 (F-box protein 48)
- FBXL15 (F-box and leucine rich repeat protein 15)
- FBXO32 (F-box protein 32)
- FBXL21 (F-box and leucine rich repeat protein 21)
- FBXL3 (F-box and leucine rich repeat protein 3)
- FBXL17 (F-box and leucine rich repeat protein 17)
- FBXO4 (F-box protein 4)
- FBXO9 (F-box protein 9)
- FBXL2 (F-box and leucine rich repeat protein 2)
- FBXW11 (F-box and WD repeat domain containing 11)
- SKP2 (S-phase kinase associated protein 2)
- FBXL7 (F-box and leucine rich repeat protein 7)

Identifier: GO:0019005
Synonyms: CDL1 complex; CRL1 complex; Cul1-RING ubiquitin ligase complex; cullin-RING ligase 1; SCF complex; Skp1/Cul1/F-box protein complex
Parent terms: is a cullin-RING ubiquitin ligase complex
